A-253
Homo sapiens, Enrichr library DepMap WG CRISPR Screens Sanger CellLines 2019

Set type: genes whose CRISPR knockout reduces the fitness of a cancer cell line
Resource: https://depmap.org/

Genes (223):
H2BC26, PAF1, TIMM17A, RMI1, ALG5, ATP5F1B, H2AB1, DEFB103A, VPS52, SLC25A40, FAM133B, PDCD2, CTAGE9, DTWD1, TFAM, ACO2, EIF1AY, CD9, NRAS, DDX3X, NOL11, PSMG2, ISCA1, WDR55, POTEE,
NSMCE3, FAAP24, ACAP2, SPANXN4, MRPL10, TUBG2, LSM10, ERI1, STX4, DNAJC9, MRPS5, NOC4L, TOMM7, PARP11, FAM25A, KIF14, HSCB, MAGED4B, DEFB129, RCOR1, RPRD1B, SMS, CYP3A43, MED29, OLA1,
HNRNPA3, XAGE3, MCPH1, ANKMY2, POLR2M, TOMM20, FAM133A, POC1B-GALNT4, ZNF236, SUB1, KISS1, EEF1G, MPPE1, SUCLA2, DEFB4A, TBP, SCAF1, FOSL1, MPRIP, LLPH, TM2D2, TWF1, TCEAL9, IDI1, PIGW,
IDH3A, RPL29, ARFRP1, CRIPT, ARHGAP35, RNF24, ATP5PF, DAP, RSPH9, ALG13, TRAIP, ZNF782, IFNA4, RNF4, TPRKB, CIAO2A, KCTD9, BNIP3, RGS13, PRKRA, PSME3, WDR73, DNAJA1, FERMT3, ITGB1,
C19orf53, VTI1B, COX20, ATP5MGL, CRLS1, COX19, PRKAG1, NUP42, MIX23, IFNA5, PARL, SRP72, CASP3, AGR3, ADAR, RCN2, CNOT1, CHCHD3, VNN2, PTMS, WDR46, RANBP2, PLA2G10, USP18, SFTA2,
CCNB1, ARHGAP11A, RFC1, PAICS, CAAP1, ZNF431, TMEM167A, MAP1LC3B, DNAJC11, FAM91A1, TFB2M, NELFA, YWHAE, PRKRIP1, ICE2, GOLGA8M, TIPARP, NAE1, SNAP23, METAP1, MRPL16, MRPS22, MRPL39, IPO9, TYMS,
IQCB1, ATP5MJ, ATP5PO, EAF1, SRPRB, SCGB1C1, ELP2, CFL1, ZMAT2, TRIM49, MRPL57, RPRD1A, PPP2CA, KLF16, ZBTB41, PFDN1, NFYB, ATP5PD, ACLY, RAD9B, EXTL2, HNRNPM, JTB, MRPS18C, POLR1D,
MRPL45, SPANXN2, UFC1, NOP9, UBE2H, NUCKS1, CLPB, SLITRK2, SLC4A7, IMMT, FXN, ATP5F1C, PPP3CB, MTPAP, EIF4B, PSG2, NRDC, LCE3D, RAB6A, UGT1A8, UBA3, CCDC172, HNRNPH3, HIKESHI, CCNYL1,
DIS3, WWTR1, SLC25A33, BOLA3, IL2RA, RPN1, ZNF98, PCMTD1, NSMCE2, AP3S1, VPS37A, LCE2B, UQCRQ, EIF4E2, ZNF212, TMEM242, GPHRA, HYOU1, FAAP20, UBE2D2, CNTNAP3B, PPP1CA, ZNF486
